# NONHSAG009758

Organism: Homo sapiens
Source: miEAA, NPInter mature

microRNAs (16):
hsa-miR-372-3p, hsa-miR-520e-3p, hsa-miR-520c-3p, hsa-miR-106b-3p, hsa-miR-331-3p, hsa-miR-302b-3p, hsa-miR-520d-5p, hsa-miR-373-3p, hsa-miR-18a-3p, hsa-miR-520a-5p, hsa-miR-4735-5p, hsa-miR-302d-3p, hsa-miR-18b-5p, hsa-miR-520b-3p, hsa-miR-302a-3p, hsa-miR-302e
